GO term: iron-sulfur cluster assembly complex
Species: Canis lupus familiaris
Database: Gene Ontology annotations
Description: A protein complex capable of assembling an iron-sulfur (Fe-S) cluster.
Identifier: GO:1990229
Parent terms: is a protein-containing complex; part of cytoplasm
Child terms with annotated genes: cytosolic [4Fe-4S] assembly targeting complex (7); mitochondrial [2Fe-2S] assembly complex (3); mitochondrial [4Fe-4S] assembly complex (1)
Aspect: cellular component
Evidence codes: IEA electronic annotation

Genes annotated directly: part of, IEA (6):
- BOLA1 (bolA family member 1)
- GLRX5 (glutaredoxin 5)
- IBA57 (iron-sulfur cluster assembly factor IBA57)
- ISCA2 (iron-sulfur cluster assembly 2)
- NUBP1 (NUBP iron-sulfur cluster assembly factor 1, cytosolic)
- NUBP2 (NUBP iron-sulfur cluster assembly factor 2, cytosolic)

Further genes annotated to more specific terms (10):
CIAO1, CIAO2A, CIAO2B, CIAO3, CIAPIN1, ISCU, LYRM4, MMS19, NDOR1, NFS1
